Gene list: TRPM7 human kinase ARCHS4 coexpression
Species: Homo sapiens
Database: Enrichr library ARCHS4 Kinases Coexp
Set type: genes whose expression correlates most with the named gene across public RNA-seq samples
Resource: http://amp.pharm.mssm.edu/archs4

Genes (299):
NCOA3, ZDHHC20, NFAT5, RABGAP1L, BRWD1, BLTP1, ZBTB37, GOLGA4, RASEF, VCPIP1, PARP9, HERC4, BCAS3, RP11-3K24.1, BRIP1, SLC5A3, PSMD6, EXOSC6, PPP4R2, UBE2J1, USP32, LPGAT1, NIPBL, PEAK1, MAPKAPK5,
BIRC6, SMG1P3, PPP6R3, CEP192, AKAP13, RIF1, CHD2, CSDE1, CYP4V2, CEP126, PATJ, PARP15, USP34, MED13L, NOPCHAP1, MDM4, UBR4, USP8, CBR4, LNPEP, DDX6, SON, CYB5R4, PCF11, CNKSR3,
WDPCP, ZNF621, HERC1, HAPSTR1, PIKFYVE, DNAJC13, ETFBKMT, LRBA, ZBTB10, HOOK3, REV3L, RP11-33B1.1, ZBED6, LARP4, UGGT1, WASHC4, ZNF506, SPG11, CHUK, FAM221A, PPP1R15B, RPS6KB1, BLOC1S6, MBL1P, TASOR2,
KIAA1328, PLEKHF2, ZNF736, CFLAR, DNAJC10, CCDC144A, ARID1B, UTRN, ARFGEF1, TMOD3, RNF115, CLINT1, NUP58, CPSF2, NBN, POLR2J3, MIPOL1, RICTOR, ESR1, SLK, ZFC3H1, SLFN12L, AP3B2, INPP4B, ERBIN,
RNF169, ASXL2, NEDD4, PCNX1, HLA-DQA1, ZNF639, DNAJC16, SYDE2, TRIP12, CYSLTR1, TTLL13, ZBTB25, XRN1, GABPB2, FTO, CLN5, ACSF3, SCAF11, TRIM33, MYCBP2, SYNE2, SMG1P1, OGT, AP4E1, GAN,
MYO5C, RPS6KA5, MAP4K5, HIPK1, MR1, UBR2, ZC3H11A, FNIP1, MPV17L, RANBP2, SF3B1, AVL9, SMG1P2, BRAF, CFAP69, ADAM32, ATXN7, MORC4, XIAP, SLC16A7, MBD5, ATP9B, ZNF217, HELZ, CCDC125,
RP11-115M14.1, VPS13C, MTO1, GOLGA2P5, SFMBT2, ZFYVE26, SPPL2A, CFAP54, DGKH, EIF4B, ASTN2, ZNF37A, DYRK1A, MFN1, POGZ, KMT2C, SP3, PLCG2, ANAPC1, NSD1, RALGAPA1, ATAD2B, USP24, RLIMP1, BCL2,
SLC33A1, N4BP2L2, CARMIL1, RPAP2, MON2, INTU, RREB1, CEP350, MAN2A1, NUFIP2, NR2C2, WNK1, SULT1B1, APPBP2, SMG1, NAA25, ANKLE2, DDHD1, RAB21, ACOT11, TMEM87B, ATP11B, ACKR2, LPP, TOR1AIP2,
BTAF1, TMEM212, FSIP2, SPOPL, TRIM37, SLC35E3, GK5, GRHL2, TASOR, DMXL1, PUS7L, ADAMTSL3, SELENOI, ZNF35, SLC25A16, VPS13A, FAM241A, ODF2L, KYNU, NUP43, ARFGEF2, DENND4A, DICER1, INTS6, PRKDC,
ENOSF1, FRK, RIC1, ZNF562, RP11-24B13.2, CCDC14, B4GALNT2, HELB, AP000769.1, AC024560.3, AGO3, CDK13, WTIP, CEP120, UBR3, SZT2, TYRO3P, ASB3, EIF2AK3, TIGD1, OSTM1, ZNF280D, ZNF101, ELK4, PANK3,
PIK3C2A, ZNF445, SMAD2, TAS2R4, CCDC122, CLTC, SYTL2, CD2AP, MGA, SGK3, TTF2, IGIP, SPTSSB, VPS13D, UBR5, THADA, SETX, MACF1, LDLRAD4, AHR, HECTD1, ZNF207, REL, RBM26, RBM39,
SOS2, ADAM10, PURB, IQGAP1, GAS2, LIN54, TBL1XR1, PHC3, OTUD7B, ARHGEF12, ASH1L, GPATCH2L, ATM, SNX29, VPS13B, MED13, PDS5A, TBC1D8B, KPNA5, SLC38A1, FAM228B, SFT2D2, TAOK1, DENND4C
